Organism: Rattus norvegicus
Source: miEAA, GO Annotations indirect mature

microRNAs (1):
rno-miR-1-3p

microRNA set: gap junction (GO:0005921)
